Organism: Homo sapiens
Source: Harmonizome dataset GO Biological Process Annotations 2015
Set type: biological process

Genes (9):
- SLC6A8 (solute carrier family 6 member 8)
- CKB (creatine kinase B)
- STAT5B (signal transducer and activator of transcription 5B)
- CKM (creatine kinase, M-type)
- STAT5A (signal transducer and activator of transcription 5A)
- GATM (glycine amidinotransferase)
- CKMT2 (creatine kinase, mitochondrial 2)
- GHR (growth hormone receptor)
- GAMT (guanidinoacetate N-methyltransferase)

Set: creatine metabolic process
The chemical reactions and pathways involving creatine (N-(aminoiminomethyl)-N-methylglycine), a compound synthesized from the amino acids arginine, glycine, and methionine that occurs in muscle. (Gene Ontology, GO_0006600)
Link: http://amigo.geneontology.org/amigo/term/GO:0006600
